Organism: Homo sapiens
Source: Harmonizome dataset Klijn et al., Nat. Biotechnol., 2015 Cell Line Gene CNV Profiles
Set type: cell line
Association: gene-cell line associations by copy number variation of gene across cell lines
Measurement: copy number variation by microarray

High copy number (1638):
ADAMTS2, CLK4, GRM6, ZNF354A, ZNF454, ZFP2, ZNF354B, TBC1D9B, MRNIP, MAML1, CANX, MGAT4B, SQSTM1, LTC4S, MIR1229, ZNF879, ZNF354C, AACSP1, RRBP1, CBY3, SPATA31J1, RNF130, LINC00673, SYNDIG1, MIR340,
SEC23B, BANF2, LOC100130264, HNRNPH1, GFPT2, SLC24A3, DSTN, SMIM26, GGTLC1, GTF2H4, VARS2, SFTA2, MIR4640, DDR1, SCP2D1, LOC100270804, LINC00652, SCP2D1-AS1, FLT4, RUFY1, MGAT1, OR2Y1, CHODL, KIF16B, RASGEF1C,
APMAP, ACSS1, DTD1, MGME1, VSX1, TRIM7, LOC100507546, SNORD17, OVOL2, MAPK9, CNOT6, PCSK2, BFSP1, SNX5, PLCB4, C1orf198, LAMP5, ZNF648, LINC00656, CD93, MACROD2, SCGB3A1, LOC100505664, MACROD2-AS1, LAMB3,
CST7, CST11, LOC284798, SNORD95, RACK1, SNORD96A, TRIM52, LINC01431, NXT1, CSTL1, OR2V2, MIR4638, TRIM41, LOC100132062, OR4F3, TRIM52-AS1, LOC100289308, GZF1, FLJ33581, MIR4260, RBBP9, NAPB, CST1, RBM11, POLR3F,
MIR3192, OR2V1, WIPI1, CST8, MIR635, CAPN9, DZANK1, LINC00847, HEIH, CST2, ZFP62, THBD, CST5, ENTPD6, TNR, SSTR4, MIR3156-3, CST13P, CAMK1G, KAT14, BTNL3, LIPI, TAF4, LINC00851, RD3,
CST9, CST3, ANKRD20A11P, CST9L, PAX1, FAM20A, ABCC13, DISC2, BTBD3, PLXNA2, RALGAPA2, CTSA, NEURL2, PLTP, PCIF1, ZNF335, SDR16C5, PAK5, PYGB, ZNF133, SDR16C6P, SIPA1L2, WNT3A, MAP10, BTNL8,
PENK, LINC01347, DISC1, FOXA2, PRKCA, PET117, LINC00261, SPATA25, PLCB1, NINL, PRKAR1A, KIZ, NRIP1, PTPN7, CDH4, GPR37L1, SNAI2, CACNG5, ARL8A, CST4, BTNL9, PTPRVP, NKX2-2, MIR634, CACNG4,
PGBD5, ZSWIM1, RYR2, HSPA13, CLEC20A, TTC13, TEX35, LINC00687, LINC01699, POTED, MIR1182, FAM89A, C1orf220, ZNF496, CCSAP, ARV1, AGT, GPR137B, SHLD1, LOC388813, SAMSN1-AS1, LOC441956, LINC00968, ABHD12, NID1,
OPRK1, NTPCR, ACTN2, LYST, SLC30A1, NUP133, TYMS, COG2, ABCB10, SPHAR, ZNF695, NPBWR1, KCNJ16, TRMT6, ACTA1, JAG1, PPDPFL, FAM182B, MMP9, LOC100128028, LOC100128310, TYMSOS, LAMC1, SAMSN1, MIR1537,
LOC149373, MCM8, SLC35H1, MIR135B, CDH22, CHGB, RAB4A, ZSWIM3, MTR, ZNF670, CD40, LRRN4, FERMT1, STUM, LINC00862, ZNF281, MIR4428, ITPKB-IT1, KCNH1, ENOSF1, NANP, INSM1, LGALS8, PRSS38, ZNF337,
NDUFAF5, METTL13, CNIH3, LINC01432, LOC728728, ITPKB, MIR5008, WNT9A, LINC00029, KCNJ2-AS1, KCNJ2, HEATR1, SEC16B, LOC63930, COLEC12, LINC01056, ROCK1P1, SLC12A5, NCOA5, BHLHE23, CRLS1, PCNX2, LOC100130331, JMJD4, LOC100130093,
SNAP47, GINS1, RASAL2-AS1, IRF2BP2, BMP2, CETN1, YTHDF1, LINC01354, MIR124-3, LINC01139, MAP2K6, ZP4, LINC02817, LBR, KCNQ2, MIR1257, ELMO2, XRN2, RNU105B, SPTLC3, UCKL1, OR2M2, UCKL1-AS1, FRG2, SLX4IP,
LOC730102, TPD52L2, NKX2-4, ABHD16B, C20orf181, MIR647, MIR1914, DNAJC5, MIR941-3, MIR941-2, MIR941-1, MIR941-4, SLC2A10, EDARADD, ZNF669, LINC02897, TP53RK, SLC17A9, LGALS8-AS1, LOC100505515, ERO1B, B3GALNT2, PTK6, PPDPF, GNG4,
LOC284788, SAMD10, TSNAX-DISC1, LMX1A, PRPF6, ENAH, ZNF512B, LINC00184, FNDC11, CLUL1, MYT1, MAP3K21, ZNF847P, ISM1, TMPRSS15, ESF1, ACOT8, SLC35F3, SEL1L2, FBXO8, RXRG, ISM1-AS1, HAR1B, DUX4L7, DUX4L6,
DUX4L5, DUX4L4, DUX4L3, DUX4L2, DUX4L8, DUX4L1, HAR1A, KCNK1, CEP44, SRMS, EXO1, LINC01132, MIR4424, TASP1, RASAL2, USP14, SNX21, DNAH14, TBCE, GGPS1, RBM34, OR2M3, UBE2C, DNTTIP1, ADAM29,
MIR4427, LOC339593, SLC13A3, SAP30, HMGB2, SCRG1, SNAP25-AS1, SRP9, ZNF124, FMO6P, ZNF678, SEPTIN14P20, PCMTD2, FAM182A, LOC100134868, TOMM20, SNAP25, NCOR1P1, THOC1, SNORA14B, TNNC2, ADCYAP1, LOC100287846, OR2M7, NKAIN4,
FLJ16779, OCSTAMP, MIR4326, ARFGAP1, CHRNA4, LINC02961, ZNF663P, MKRN7P, BIRC7, MIR3196, EYA2, MIR4753, ARID4B, TMX4, GALNT7, HPGD, HAO1, OTOR, MIR548T, YES1, MIR663AHG, MIR663A, ZNF334, SNRPB2, LINC00293,
COL20A1, DLGAP1-AS2, DLGAP1-AS1, HAND2, C20orf204, FLRT3, MIR4758, HELZ2, RPS21, OR2M4, VAMP4, LINC00470, GALNTL6, DDX60, LAMA5, LPIN2, LOC727896, LOC100131174, MIR4276, HAND2-AS1, WFDC3, MIR3916, CCNQP1, SOX18, TCEA2,
ABCA9, RGS19, LKAAEAR1, OPRL1, NPBWR2, OR2T33, OR2T12, LOC646268, CFAP61, SELP, EEF1A2, APOH, DLGAP1-AS3, MKKS, TGIF1, FRG1, MIR3123, ANKEF1, ZBTB46, FMO4, TOP1P1, MYOC, GATA5, LOC100505592, VEGFC,
DLGAP1-AS5, HSP90AA6P, FMO2, FMO1, MIR1-1HG, CABLES2, ABCA10, DDX60L, MYOM1, LOC100506470, LINC00290, MIR4524B, MIR4524A, MIR1-1, CRMA, MYL12A, MIR4671, MIR133A2, NEK1, CD1D, CENPU, PRIMPOL, AADAT, EMILIN2, SULF2,
LOC100506085, EDN3, VN1R5, MYL12B, ABCA6, SH3RF1, ANXA10, PALLD, ABCA8, FAT1, SDC4, HPF1, CLCN3, ZFAS1, SNORD12C, SNORD12B, SNORD12, ZNFX1, DDX27, AGA, TMEM144, LOC646890, CASP3, PEDS1, SPOCK3,
LINC00494, F5, SYS1, SYS1-DBNDD2, TP53TG5, MIR646, MFAP3L, TRIML1, LOC339975, LINC01098, WDR17, ASB5, TARBP1, PEDS1-UBE2V1, SPATA4, NEIL3, ABCA5, LINC01060, STOX2, GASK1B, CBR4, TRAPPC11, PHACTR3, PDLIM3, MIR4533,
LOC100506272, SLED1, LOC100130157, WWC2, SMIM31, DBNDD2, PIGT, TRIML2, MIR646HG, MIR3194, COA6, TKTL2, TMA16, SPINT4, ZFP42, SPCS3, SMCHD1, MIR3617, WFDC13, F11-AS1, MIR3616, WFDC9, WFDC10A, WFDC11, CCDC110,
WFDC10B, CFAP96, UFSP2, WFDC2, ANKRD37, LRP2BP, ZNF831, TRIM60, TMEM192, LOC731424, RBBP8NL, TENM3, SORBS2, APELA, WFDC8, CIBAR1P2, WWC2-AS2, METTL4, FCGR2A, NPY5R, CEBPB, EPPIN, MIR4454, KLKB1, HSP90AA4P,
F11, LOC100506384, EPPIN-WFDC6, MTNR1A, MIR548AG2, TUBB1, SNX25, NDC80, DDX11-AS1, WFDC6, MIR4325, TSPAN11, UBE2V1, FAM149A, ATP5F1E, SPMIP2, FLJ38576, ENPP6, FNIP2, MIR3945, RXFP1, MGC45800, MIR3688-1, MIR3688-2, CDH26,
IRF2, DCTD, LOC729296, PTGIS, CFAP97, CBX3P2, SPINT3, TRIM61, RWDD4, SLMO2-ATP5E, ETFDH, C4orf46, CLDN22, CYP4V2, TLR3, NELFCD, HHAT, PREX1, PRELID3B, PPID, CDKN2AIP, CTSZ, KCNB1, LOC391722, CLDN24,
PELATON, FAM218A, DLGAP1, PLD5, MIR1305, FCGR3A, RAPGEF2, HSPA6, NFATC2, ZNF670-ZNF695, HELT, LINC01270, STAU1, SLC25A4, SPO11, RAE1, MTRNR2L3, LINC01093, MIR4455, LOC100291105, LOC389247, ING2, RIPOR3, LOC728175, RTF2,
BMP7, GCNT7, CASS4, MIR1302-5, RBM38, KPRP, B4GALT5, GALNT2, MIR645, LOC100130156, ATP9A, CSTF1, PPP1R3D, FAM217B, NCOA3, FAM209A, FAM209B, KPLCE, LCE4A, LCE1F, LCE1D, LCE1E, LCE1C, GNAS, VAPB,
LCE2A, TFAP2C, LCE2C, LCE2B, LCE2D, XKR4, CACNG1, DDX11, GNAS-AS1, PTPN1, LCE3E, ANKRD30BP2, ARFGEF2, SYCP2, AURKA, PPP4R1L, RAB22A, APCDD1L, LCE3A, LCE3D, LCE3B, LCE3C, CSE1L, ICA1L, TRIM67,
PMEPA1, GLRA3, SNORD11, SNORD11B, NOP58, SATB2, SNORD70, FAM117B, BMPR2, ANKRD60, MIMS2, MIR296, MIR298, CTCFL, SATB2-AS1, SALL4, OR14C36, CIMIP1, ZBP1, LOC100506191, LOC654342, APCDD1L-DT, USH2A, PCK1, TSHZ2,
ERMARD, C2orf69, TYW5, SGO2, MAIP1, FZD7, FCGR2C, ZFP64, RPS6KA2, FTCDNL1, CAHM, KCTD18, CASP8, LINC00242, LINC00574, LOC79160, LOC100652824, LOC729603, SPATS2L, LOC154449, MIR1913, MIR4644, DLL1, CASP10, SLC22A1,
LOC100652930, SUMO1, STX16-NPEPL1, ORC2, CEP43, MIR3939, QKI, CDK15, NPEPL1, RNASET2, STX16, FAM120B, MARCHF1, DNAH7, FLACC1, TRAK2, GGT8P, SLC39A10, ALS2, ARID1B, IGF2R, AOX1, TTN-AS1, MIR4532, CFLAR,
NIF3L1, PPIL3, HYCC2, CFLAR-AS1, ACTR3BP2, MPP4, SF3B1, PLCL1, MARS2, NDUFB3, RFTN2, MIR4466, RPS6KA2-IT1, DYNLT1, GTF3C3, ANKRD44, ACSL1, TFB1M, MOB4, HSPE1-MOB4, HSPD1, HSPE1, COQ10B, ROCK1, MPC1,
C2orf66, MC3R, CLK1, CCDC150, LOC100130452, PGAP1, STRADB, CLDN20, AIRN, CATSPERT, TMEM237, PSMB1, BOLL, SLC22A3, TIAM2, TMEM181, PDCD2, TBP, THBS2, SDIM1, RNU6-31P, SLC22A2, BZW1, OSTCP1, TTN,
NOX3, MAS1, CLDN14, CBLN4, HECW2, PNLDC1, SYNE1-AS1, GULP1, MRPL18, VAV2, LINC00602, TCP1, ACAT2, SNORA20, LOC100129518, TAGAP, ARSG, LPAL2, SNORA29, STK17B, FNDC1, WTAP, TMEM242, ZBTB2, SOD2,
RSPH3, HSPA7, FCGR3B, DIRC1, ESR1, LINC00473, LOC100289495, GREB1L, TBXT, KRTAP13-1, PCDHGB8P, RMND1, CHAF1B, EZR, SYTL3, FBXO5, MTRF1L, SYNE1, MIR3918, PLG, DCPH1, DCN, KERA, LUM, PRR18,
SFT2D1, KRTAP19-6, KRTAP19-7, KRTAP6-3, KRTAP22-2, KRTAP22-1, KRTAP6-2, KRTAP6-1, EPYC, TULP4, MIR1202, MIR561, KRTAP15-1, KRTAP19-2, KRTAP19-3, KRTAP19-1, KRTAP19-4, KRTAP13-4, KRTAP13-3, SNRPD1, LINC02901, MTHFD1L, MYCT1, ESCO1, PIK3C3,
PCDHGB7, SNX9, MIR1-2, MIR133A1, MIB1, MIR3692, SYNJ2-IT1, KRTAP20-4, KRTAP20-1, PCDHGA11, AOX2P, ABHD3, LPA, TLE4, PART1, KRTAP19-5, KRTAP20-3, KRTAP20-2, MIR320C1, LINC00615, CCER1, METTL25, TMEFF2, MORC3, MIR4327,
KRTAP13-2, KC6, ZNF804A, KRTAP21-3, LINC00320, TIAM1, LOC729950, SURF2, LONRF2, SURF4, LINC00907, ST6GALNAC4, VIP, DPM2, PIP5KL1, CCDC59, STKLD1, CNKSR3, CRYZL1, LINC00307, CLDN8, KRTAP21-2, KRTAP21-1, SIM2, MAP4K4,
RXRA, PCDHGA12, POFUT2, KITLG, PJVK, PLEKHA3, FKBP7, OLFM1, CYLC2, EVX2, RPL7A, SURF1, SNORD36A, SNORD36C, SNORD36B, SNORD24, CCDC170, AKAP12, DOP1B, REXO4, CAVIN2, MED22, NABP1, CHST10, REV1,
CERKL, LOC100507140, CLDN17, COL5A1, RGS17, SS18, CACFD1, CCDC141, KRTAP26-1, ADAMTS13, PCDHGC3, EEIG1, KRTAP24-1, KRTAP25-1, SESTD1, GATA6-AS1, TXNDC9, HIBCH, ABCG1, GATA6, HOXD12, HOXD13, HOXD10, HOXD11, HOXD9,
PRKRA, ST6GALNAC6, AFF3, SLC40A1, DONSON, KRTAP23-1, KRTAP27-1, LYG2, MIR4669, MIR548AE1, TBC1D8, PCDHGC4, RNU6ATAC, ZNF521, ANKRD39, ANKRD23, SEMA4C, MIR1246, TMTC2, EIF5B, PCDHGC5, FAM95A, CBS, LYG1, FCN1,
HOXD1, CBR3-AS1, NEUROD1, INPP1, SLC2A6, LINC01547, ITPRID2, PIGP, PSMA8, ZNF385B, CREG2, LINC01116, CNNM3, COL3A1, SNRNP200, CIAO1, TMEM127, STARD7-AS1, STARD7, HOXD4, MIR10B, HOXD3, CBR3, ANKS1B, PCDHGA10,
LOC100507662, CNNM4, CNNM3-DT, NEMP2, MRPL30, FMN2, LOC100506532, WDR75, HOXD8, HOXD-AS2, RPL31, WDR5, KRTAP8-1, HAGLR, DSCR8, TTC3, NPAS2, AKAP19, CWC22, LOC100506286, NTRK2, MIR3606, CNOT11, PDCL3, MYO1B,
SLX9, CAMSAP1, MTX2, MIR3127, LOC642852, NMS, SARDH, MFSD6, MIR1245A, MIR1245B, RFX8, GAS1, SON, UBE2E3, DSCR9, PROM2, MRPS5, ZNF514, ZNF2, ANKRD36C, UMODL1, AK1, NCAPH, ITPRIPL1, ADRA2B,
ASTL, DUSP2, RNF149, SNORD89, MIR5696, DBH, COL15A1, MITD1, UMODL1-AS1, APBA1, IL1R2, GPAT2, FAHD2CP, MGAT4A, CDK20, ITGA4, KCNIP3, KRTAP19-8, BRD3, TRAPPC8, TRIM43, MYMK, ADAMTSL2, TRIM43B, PTAR1,
KRTAP11-1, ABHD17B, PRKACG, MIR4672, RIPPLY3, OSBPL6, CEP290, TSGA10, TMTC3, LMAN2L, CRACDL, LOC100130548, BRD3OS, LNPK, LOC100506834, NCKAP1, C2orf15, LIPT1, MIR802, LINC01127, KRTAP7-1, FCN2, DUSP19, MIR1258, FAHD2A,
LOC100132330, LOC100133286, MEP1B, MIR4436A, ANKRD36BP2, MIR1827, DSCR4, MAL, TLE1, DBH-AS1, DDX4, NUP35, ACTR6, KCTD16, NAB1, SLC37A1, PAIP2B, CBR1, CFAP95, U2AF1, ZNF295-AS1, CFAP95-DT, LOC645949, PIP5K1B, TAF4B,
FAM178B, SURF6, LOC643085, SPATA31D5P, ZFAND5, COL18A1-AS1, DSCR10, SPATA31D4, SPATA31D3, SUMO3, C9orf85, UNC50, SPATA31C1, STAT1, MIR3689D2, MIR3689D1, MIR3689C, MIR3689B, MIR3689A, MIR3689F, MIR3689E, RPIA, RLIG1, RBM45, UBE2G2,
DSC1, FER1L5, SLC19A1, GNAQ, UBAC1, RGS7, KRTAP12-3, KRTAP12-2, FAM163B, KRTAP12-1, CEMIP2, TMEM131, MIR4437, TMPO, DEPDC4, VPS26C, LOC440173, DTNA, AMBP, IL31RA, GOLGA2P5, LOC100130458, DIAPH1, WDR4, RMST,
MIR1251, RSPH1, ZC3H11D, MIR135A2, LOC100506403, STAT4, BRINP1, PDE9A, PGM5, SLC25A3, SCYL2, DSC3, SNORA53, DAPK1, DOK5, LOC150051, LINC01104, UBQLN1, SPATA31C2, PPP1R1C, TFF3, H2BC5, PGM5-AS1, SEMA4D, LINC00342,
COA5, TRPM6, LINC00315, MIR219A2, MIR219B, LINC00316, FLJ31104, GART, SLC27A4, RORB, VAX2, LINC00163, NOL4, MIR7-1, KRTAP10-12, ENG, QNG1, LOC389765, SLC38A9, HNRNPK, FBXO10, URM1, SH3GLB2, PABIR1, TMPO-AS1,
DSC2, CRYAA, LOC100288336, PTGES2-DT, PTGES2, SLC25A25-AS1, ZBTB21, TMC1, H1-4, EEA1, KANSL3, BLTP3B, PRUNE2, GAREM1, SETD4, GLS, AGTPBP1, GAS2L3, NR1H4, SHC3, ZNF618, TTR, LOC643770, RMI1, CHST9,
INPP4A, KIF27, C2orf92, ACTR1B, HRH4, SPIN1, LINC01504, LOC100505658, FRMPD1, LOC100129027, SECISBP2, NTS, IL6ST, LOC100506123, COQ4, TRUB2, SWI5, NXNL2, ASXL3, ADD2, LINC00322, POLR1E, IDNK, CD207, SPATA31E1,
ADARB1, GKAP1, MIR4303, MIR4495, IMPACT, PCA3, ANKRD36B, RNU6-36P, PICSAR, SSR4P1, TOMM5, TEX261, PTCH1, CKS2, MIR3153, RBM22, PLPP1, IFT70A, COX5B, CABLES1, LOC100507346, ATP2B1-AS1, MIGA2, ACO1, TRPM3,
LOC494127, ANKS6, RNF138, ENTREP1, RASSF9, PKNOX1, FIGLA, ITGB2-AS1, PTPA, GDA, QRFP, PDE11A, CERCAM, ZAP70, PLEKHG7, FRMD3, DHX29, PALM2AKAP2, FAHD2B, MIR204, DNAJC28, RIGI, ATP2B1, ABO, CRAT,
NIBAN2, TMEM252, DOLPP1, C2CD2, MIR5692B, PDE1A, DYRK1A, OSBPL1A, DAPK1-IT1, MIR3975, NAIF1, LOC100506787, SGCD, SLC25A25, COL18A1, ANKRD53, MPHOSPH10, MCEE, TMEM50B, GALNT1, ATP6V1B1, NACC2, PCDH12, MIR5687, MTREX,
SLC35D4, TMEM215, PIERCE1, LCN1, SLC9A7P1, H2AC6, NAGK, H2BC4, MRPS2, UBASH3A, NRXN1, SLC17A8, POLR3B, C9orf153, PPP1R2B, DNAJC10, TUT7, PCBP3, SLC28A3, GARIN6, H1-6, GALNT12, ALG2, SEC61B, ISCA1,
IFNGR2, TGFBR1, CAVIN4, KIF12, S1PR3, PLPPR1, MIR2861, MIR3960, RNF138P1, CDK9, PSAT1, ZBTB5, RNF125, CARD19, TCP11L2, CLEC4F, AGPS, OLIG2, KIRREL1, NEURL3, ARID5A, PCSK5, TMEFF1, LOC100509780, H4C3,
OBP2B, CARNMT1, ERCC6L2, NDUFV3, CDK17, C9orf40, LHX3, RBSG2, LOC442028, YIPF5, MSANTD3-TMEFF1, AOPEP, GRHPR, LOC100506571, DYNLT2, CEP78, TFF2, ERCC6L2-AS1, ANKRD20A8P, FANCC, PAEP, NAA35, LINC01502, H2BC6, MYF6,
GABRA1, PTTG1IP, LCN10, LOC100129999, LINC00092, PAX5, OBP2A, MSANTD3, C9orf57, DCTN4, FGD6, MIR4476, OLIG1, GPBP1, TMEM250, HFE, MIR320C2, SNORA17A, IER5L, IFT70B, CPE, H4C13, H3C11, SNORA17B, PNPLA7,
SNHG7, USPL1, WHRN, HNRNPA3, MIR4444-1, DELE1, POC1B, TFF1, GZMA, CDC14B, STXBP1, FPGS, NINJ1, SH2D3C, HDAC3, FBXO38, LCN2, BBLN, GOLGA2, DRC1, EBLN3P, GABRG2, AQP4-AS1, MIR3074, MIR24-1,
MIR27B, MIR23B, FOXB2, TEKT4, KLF4, UNQ6494, NR2C1, SLC25A52, LOC728084, PPP1R26, LINC00544, H1-5, H4C12, H2BC15, H2AC16, H2AC15, LINC02872, GET1, CTSL, NRON, SPINK9, SLC35F6, H4C11, CIZ1, SPINK7,
LOC401557, MYOZ3, LOC646778, LOC100507562, ZNF510, LOC441455, OR7E91P, SMC2, NSMF, H1-2, H3C10, H2BC13, H2BC14, H2AC13, H2AC14, ACTBL2, GABBR2, PHF3, KLHL14, B4GALT6, PTP4A1, LRSAM1, SYCP3, FRZB, HMGB1,
BARHL1, GADD45G, ENTPD8, LYRM4, CHPT1, CFAP157, CCDC183-AS1, IFNAR1, PTRH1, ANKRD18CP, ZNF322P1, TMPRSS3, NDUFB6, TFAP2D, MIR3911, TOPORS, TZMP1, SUSD3, MAPRE2, VWA3B, WBP11P1, PRXL2C, CTSL3P, AQP4, NFE2L2,
MIR4759, NOXA1, H4C5, MIR3128, H4C4, H3C4, H2BC7, H2AC7, AKNA, MYF5, LCN6, CTSLP8, LOC392364

Gene list: NCI-H1666
disease: adenocarcinoma; bronchoalveolar carcinoma (lung primary) (Cell Line Ontology, CLO_0008009)
